Set: TTC1
Species: Homo sapiens
Database: Harmonizome dataset Pathway Commons Protein-Protein Interactions
Description: tetratricopeptide repeat domain 1. This gene encodes a protein that belongs to the tetratrico peptide repeat superfamily of proteins. The encoded protein plays a role in protein-protein interactions, and binds to the Galpha subunit of G protein-coupled receptors to activate the Ras signaling pathway. Alternate splicing results in multiple transcript variants. [provided by RefSeq, Sep 2013] (NCBI Entrez Gene Database, 7265)
Link: http://www.ncbi.nlm.nih.gov/gene/7265
Set type: interacting protein
Association: protein-protein associations from low-throughput or high-throughput protein-protein interaction data
Measurement: association by data aggregation

Genes (426):
ESYT2 HSPA8 TECR RAD23A VDAC2 RPL21 ATP5MK SCAMP3 LYPLAL1 RPL36 SHMT1 HARS1 GNB3 EIF2S1 SFXN1 BAG2 SLC25A3 ABCD3 KIF11 EIF4A1 CEPT1 YWHAZ PFDN2 RPS14 RAB21
POLR2H SRSF2 ATP5F1A EPRS1 CSE1L ZMPSTE24 BZW1 CCT5 RPUSD2 ANKRD28 CLPP ZNG1F SREBF2 PCBP2 HSPA4L NDUFA8 SLC37A4 CLPB HACD3 IQGAP1 TUBA1B PPP6R1 NIPSNAP1 HNRNPK COX6C
ZNRD2 DHCR7 PEX16 PEX14 CUL4B ST13 PNKD SLC25A13 FANCI RCN2 PEX13 VIM FAM186B IRS4 CHCHD3 HADHB UBC DPM1 SULT1A1 CDIPT CALM1 PPP2R1A MAD2L1 SLC25A11 THOC3
RPLP1 TMED10 USP18 CPT2 RBBP4 DPCD SLC25A10 MAP2K2 AARSD1 YBX1 TUBB8 EEF1G RPL23 LMAN2 DHRS7 HSPA4 NOMO3 GTF2E1 HSP90AA1 NCBP1 PPP2R5C DNM1L SSR1 VAPB ALYREF
ATP5PO TCP1 AUP1 MARS1 PLK1 DCTN1 EPHX1 SKP1 DNM3 UBE2B M6PR IMPDH2 TNPO2 TFRC ACY1 TUBB6 DNAJA2 HSPBP1 HSPA6 EEF1B2 RPL17 UBQLN2 TARS2 VAPA HSD17B4
SLC25A5 TIMM23 ANKRD52 HSP90AB1 TMEM33 STUB1 FANCD2 EFTUD2 PTRH2 SH3BP4 NDUFA13 RPL6 RPS3A TTLL12 SOX5 SRXN1 NAP1L1 SPTLC1 ACTB NUDCD2 STAT3 RPL29 UQCRC2 DNAJB1 PPP6C
KPNA6 BSG CYB5B SLC1A5 UBE2C LAMP1 NUDC HNRNPD SIM2 CACYBP SLC25A4 NUP205 GCN1 TRIM28 PEX10 TUBG2 TOMM70 RPL7 RPS6 CCT8 RPL27 UQCRC1 PHGDH XPO7 TMEM109
CYB5R3 NUCLEOLIN NDE1 RPL4 SEC22B IQGAP2 RAB7A SLC16A1 GARS1 TGFBR1 SCO2 HM13 RPL35 PPM1G GNA15 UBXN1 SDF4 UFM1 CCDC85C TIMM50 EIF3J PPP2R1B RPL26 TUBB4B KRTCAP2
TUBB SNF8 SARS1 AFG3L2 TMEM205 DNM2 SLC25A1 UFL1 PCYOX1 GID8 ECPAS DHRS4 GNPAT SH3GLB2 TOMM22 SEC61B NDUFAF4 ZRANB2 MAIP1 SDHA DSTN CNP DNAJC11 RPSA XPO5
COXFA4 H4C6 MTA2 DYNC2H1 ZFYVE19 RAB5C TUBB4A RPL18 ABHD12 NDUFA5 BCAP31 TUBA1A MOS MLLT11 PEX3 DAD1 SEC24A RPS27 RUVBL2 CANX ELOC LMAN1 CCT4 BAX PCNA
RPL5 ATAD1 PPP6R2 ATP2A2 AIFM1 XPO1 PEX1 PGRMC1 ATP5PB ATP5MG ALG1 SLC25A18 TXN DYNC1H1 TUBB3 HADHA RPL8 RAB11A AHCYL1 TNPO3 SLC3A2 RPN1 OSBP UBE2D2 CCT2
PCBP1 SNRPF HNRNPDL YWHAE GFPT1 RPL3 GNAS C3 TUBB2B PFDN5 ARL8A ARHGEF2 CRY2 RPS4X RUVBL1 RPL15 ATP5PF CLTA HSD17B12 TMX1 ATP5F1C SPP1 TUBB2A NDUFS7 TM9SF2
CCDC124 LRPPRC VAT1 RNF41 RPL23A THOC2 AIP ATXN2L ATP5PD UCHL3 RPS28 SV2A FAR1 HSPA2 YWHAB MLF2 AURKB TUBA4A RFT1 C1QBP SERBP1 ANKRD44 FKBP8 PAICS PABPC1
CARS1 SSR4 RPL12 RPL22 TCP11L1 RAB14 PSMD6 CNOT1 CLPX CHP1 SYNGR1 PRKDC PEX5 DHRS7B SEC61A1 AGPS KPNA2 IMMT RPLP2 PEX19 NLRP12 LETM1 COX4I1 PHB1 NDUFAF3
RAB1B HSPA1B DNAJA1 RANBP1 PARP1 PSAT1 IRAK1 SEC23A SSR3 ATP5F1D TNS2 DNAAF10 SH3GL1 GTF3C5 PFDN6 ACOT8 VAMP3 NDUFS3 SYNJ2BP RAB10 IARS1 ASPH SMC4 COX5A PHB2
DNAJA4 STAT2 EMD GNAI2 SLC25A6 PEX2 POLDIP2 ERLIN2 TAGLN2 PGRMC2 ELOB SACM1L MMS19 RAB6A CCDC47 VDAC1 GNAQ GTF3C3 PSMD2 RPL13 CCT7 RPN2 STIP1 ATP1B3 SRPRB
GIGYF1 ATXN10 ARCN1 ATP5MF RANBP9 CHCHD6 CCT6A HNRNPM ATP1A1 TIMM10 OSBPL8 KPNB1 XRCC5 STOML2 SLC25A12 HRAS RPL19 TMED2 FAM162A DNAJC7 TRIP6 USP7 XPOT EEF2 PPP2CB
COX17
